Dowling-Degos disease 1
Homo sapiens, GenCC gene-disease validity submissions

Identifier: MONDO:0024534

Genes (1):
- KRT5 (keratin 5): moderate (autosomal dominant, Ambry Genetics); strong (autosomal dominant, Labcorp Genetics (formerly Invitae)) PMID:16465624 PMID:16917491
